Gene list: PMC7724843-40364 2020 Article 253.nxml--Ibrutinib Up-Regulated Gene Signature
Species: Homo sapiens
Database: Enrichr library Rummagene signatures
Study: PMC7724843
Set type: gene sets mined from supplementary tables of open-access papers
Resource: https://rummagene.com/

Labelled up (14):
CCL4, CCL4L1, CCL4L2, CD69, CNOT1, CXCR4, DDIT4, DUSP1, JUND, KLF6, NFKBIA, PMAIP1, RGS1, RGS2
